# BIOCARTA_DREAM_PATHWAY

Organism: Homo sapiens
Source: MSigDB 2026.2.Hs, BioCarta pathways

Repression of Pain Sensation by the Transcriptional Regulator DREAM. The molecular events that lead to the perception of pain are a key research field in medicine and drug discovery. The opioid receptors modulate pain signaling in response to endogenous peptide ligands and opiate drugs such as morphine. The kappa opioid receptor plays a key role in the profound analgesia of opiates and is activated by the endogenous peptide ligand dynorphin, encoded by the prodynorphin gene. Production of prodynorphin is transcriptionally regulated by a downstream regulatory element (DRE) in the prodynorphin gene. A transcription factor called DREAM (DRE antagonistic modulator) binds to the DRE and represses prodynorphin transcription when bound. DREAM binds calcium with 4 EF-hand motifs and the binding of DREAM to DNA is repressed in the presence of calcium. Many transcription factors are regulated by calcium indirectly through calcium sensitive kinases and phosphatases, but DREAM is unique to date in being a transcription factor that directly binds calcium and is regulated by calcium binding. DREAM may also regulate other genes such as c-fos. DREAM is expressed in spinal cord neurons in regions involved in pain signaling. The regulation of prodynorphin expression by DREAM also leads to the hypothesis that DREAM is involved in pain signaling. Transgenic mice lacking the DREAM gene were unusually pain insensitive and had elevated spinal levels of dynorphin and tonic activation of the kappa opioid receptor, supporting this hypothesis. Other functions of DREAM may exist such as regulation of presenilins and potassium channel activity in the heart. DREAM is also known as calsenilin and KChIP3 through its association with these other proteins. These processes were not affected in mice lacking the DREAM gene however.

Members (13):
- CREB1 (cAMP responsive element binding protein 1)
- CREM (cAMP responsive element modulator)
- FOS (Fos proto-oncogene, AP-1 transcription factor subunit)
- JUN (Jun proto-oncogene, AP-1 transcription factor subunit)
- KCNIP3 (potassium voltage-gated channel interacting protein 3)
- MAPK3 (mitogen-activated protein kinase 3)
- OPRK1 (opioid receptor kappa 1)
- PRKACB (protein kinase cAMP-activated catalytic subunit beta)
- PRKACG (protein kinase cAMP-activated catalytic subunit gamma)
- PRKAR1A (protein kinase cAMP-dependent type I regulatory subunit alpha)
- PRKAR1B (protein kinase cAMP-dependent type I regulatory subunit beta)
- PRKAR2A (protein kinase cAMP-dependent type II regulatory subunit alpha)
- PRKAR2B (protein kinase cAMP-dependent type II regulatory subunit beta)
